# GOBP_REGULATION_OF_ARTERY_MORPHOGENESIS

Organism: Homo sapiens
Source: MSigDB 2026.2.Hs, GO biological process

regulation of artery morphogenesis

Members (12):
MIR153-1, NFATC3, MIR205, AKT3, RTN4, MIR329-1, MIR29B1, MIR494, MDK, MIR495, MIR487B, EDN1

Exact source: GO:1905651
